MD MB231
Homo sapiens, Enrichr library NCI-60 Cancer Cell Lines

Set type: genes highly expressed in a cancer cell line relative to other lines
Resource: http://biogps.org/downloads/

Genes (150):
- ATP9B (ATPase phospholipid transporting 9B)
- SLC31A2 (solute carrier family 31 member 2)
- PDX1 (pancreatic and duodenal homeobox 1)
- CTNNAL1 (catenin alpha like 1)
- CYP1B1 (cytochrome P450 family 1 subfamily B member 1)
- CLIC1 (CLIC family member 1)
- MADD (MAP kinase activating death domain)
- GAS2L1 (growth arrest specific 2 like 1)
- HNF4A (hepatocyte nuclear factor 4 alpha)
- MORC4 (MORC family CW-type zinc finger 4)
- LOC729580
- PART1 (prostate androgen-regulated transcript 1)
- MYH14 (myosin heavy chain 14)
- EPS8L1 (EPS8 signaling adaptor L1)
- ZP2 (zona pellucida glycoprotein 2)
- IQCK (IQ motif containing K)
- POMT2 (protein O-mannosyltransferase 2)
- MAPK14 (mitogen-activated protein kinase 14)
- MAMLD1 (mastermind like domain containing 1)
- NUP188 (nucleoporin 188)
- CDYL (chromodomain Y like)
- OTUB2 (OTU deubiquitinase, ubiquitin aldehyde binding 2)
- MYH11 (myosin heavy chain 11)
- RDH16 (retinol dehydrogenase 16)
- CACFD1 (calcium channel flower domain containing 1)
- GPR27 (G protein-coupled receptor 27)
- DNMBP (dynamin binding protein)
- IGSF9B (immunoglobulin superfamily member 9B)
- MGAT2 (alpha-1,6-mannosyl-glycoprotein 2-beta-N-acetylglucosaminyltransferase)
- PCIF1 (phosphorylated CTD interacting factor 1)
- NF2 (NF2, moesin-ezrin-radixin like (MERLIN) tumor suppressor)
- ATG2A (autophagy related 2A)
- TPGS2 (tubulin polyglutamylase complex subunit 2)
- RHEB (Ras homolog, mTORC1 binding)
- NOL7 (nucleolar protein 7)
- GAS8-AS1 (GAS8 antisense RNA 1)
- SULT1B1 (sulfotransferase family 1B member 1)
- PPP2R1B (protein phosphatase 2 scaffold subunit Abeta)
- DNAAF8 (dynein axonemal assembly factor 8)
- CHRNA2 (cholinergic receptor nicotinic alpha 2 subunit)
- TCF20 (transcription factor 20)
- PIH1D1 (PIH1 domain containing 1)
- PTCRA (pre T cell antigen receptor alpha)
- RBPJ (recombination signal binding protein for immunoglobulin kappa J region)
- COL13A1 (collagen type XIII alpha 1 chain)
- GARNL3 (GTPase activating Rap/RanGAP domain like 3)
- AFAP1 (actin filament associated protein 1)
- TRPM3 (transient receptor potential cation channel subfamily M member 3)
- PLP2 (proteolipid protein 2)
- CYP2D6 (cytochrome P450 family 2 subfamily D member 6 (gene/pseudogene))
- HLA-DOA (major histocompatibility complex, class II, DO alpha)
- RNF5 (ring finger protein 5)
- HLA-C (major histocompatibility complex, class I, C)
- CPOX (coproporphyrinogen oxidase)
- CALCA (calcitonin related polypeptide alpha)
- ADAM8 (ADAM metallopeptidase domain 8)
- RGS10 (regulator of G protein signaling 10)
- KIAA0586 (KIAA0586)
- TRIM8 (tripartite motif containing 8)
- BCL2L1 (BCL2 like 1)
- CTDSPL (CTD small phosphatase like)
- CREBZF (CREB/ATF bZIP transcription factor)
- SH3TC2 (SH3 domain and tetratricopeptide repeats 2)
- ZNF175 (zinc finger protein 175)
- KCNQ4 (potassium voltage-gated channel subfamily Q member 4)
- CLSPN (claspin)
- YWHAE (tyrosine 3-monooxygenase/tryptophan 5-monooxygenase activation protein epsilon)
- ECHDC3 (enoyl-CoA hydratase domain containing 3)
- ECE2 (endothelin converting enzyme 2)
- SLC25A24 (solute carrier family 25 member 24)
- TEX28 (testis expressed 28)
- MTCH1 (mitochondrial carrier 1)
- MEA1 (male-enhanced antigen 1)
- LOC100288640
- MCFD2 (multiple coagulation factor deficiency 2, ER cargo receptor complex subunit)
- CD58 (CD58 molecule)
- NOS1AP (nitric oxide synthase 1 adaptor protein)
- TRAM2 (translocation associated membrane protein 2)
- CST4 (cystatin S)
- GRSF1 (G-rich RNA sequence binding factor 1)
- BTRC (beta-transducin repeat containing E3 ubiquitin protein ligase)
- DLEC1 (DLEC1 cilia and flagella associated protein)
- CYP20A1 (cytochrome P450 family 20 subfamily A member 1)
- KRTAP5-8 (keratin associated protein 5-8)
- AFF2 (ALF transcription elongation factor 2)
- PTPN1 (protein tyrosine phosphatase non-receptor type 1)
- ADORA2B (adenosine A2b receptor)
- HAP1 (huntingtin associated protein 1)
- HEYL (hes related family bHLH transcription factor with YRPW motif like)
- KCNJ6 (potassium inwardly rectifying channel subfamily J member 6)
- KCNK10 (potassium two pore domain channel subfamily K member 10)
- B9D2 (B9 domain containing 2)
- AHCYL1 (adenosylhomocysteinase like 1)
- RGS6 (regulator of G protein signaling 6)
- ARHGAP44 (Rho GTPase activating protein 44)
- IL19 (interleukin 19)
- ATP6V0E1 (ATPase H+ transporting V0 subunit e1)
- H1-4 (H1.4 linker histone, cluster member)
- LOC728142
- ELAC1 (elaC ribonuclease Z 1)
- BCAS1 (brain enriched myelin associated protein 1)
- CCRL2 (C-C motif chemokine receptor like 2)
- EPB41L1 (erythrocyte membrane protein band 4.1 like 1)
- CPA1 (carboxypeptidase A1)
- INKA2 (inka box actin regulator 2)
- DYRK1A (dual specificity tyrosine phosphorylation regulated kinase 1A)
- ABCB6 (ATP binding cassette subfamily B member 6 (LAN blood group))
- ALDOB (aldolase, fructose-bisphosphate B)
- WDR1 (WD repeat domain 1)
- MICB (MHC class I polypeptide-related sequence B)
- ARHGAP10 (Rho GTPase activating protein 10)
- HOXA6 (homeobox A6)
- CHST15 (carbohydrate sulfotransferase 15)
- SERTAD2 (SERTA domain containing 2)
- SPAG11A (sperm associated antigen 11A)
- LOC100290557
- TBXA2R (thromboxane A2 receptor)
- TBC1D2 (TBC1 domain family member 2)
- STK38 (serine/threonine kinase 38)
- RPL37A (ribosomal protein L37a)
- EHD1 (EH domain containing 1)
- ADAM20 (ADAM metallopeptidase domain 20)
- FUT8 (fucosyltransferase 8)
- HTR7 (5-hydroxytryptamine receptor 7)
- OR52A1 (olfactory receptor family 52 subfamily A member 1)
- TXN (thioredoxin)
- RABIF (RAB interacting factor)
- RBFA (ribosome binding factor A)
- TCAP (titin-cap)
- NDUFB7 (NADH:ubiquinone oxidoreductase subunit B7)
- HAB1
- DMBT1 (deleted in malignant brain tumors 1)
- OSBPL3 (oxysterol binding protein like 3)
- NCAM1 (neural cell adhesion molecule 1)
- ADGRE5 (adhesion G protein-coupled receptor E5)
- TDP1 (tyrosyl-DNA phosphodiesterase 1)
- HPCAL1 (hippocalcin like 1)
- ERLIN1 (ER lipid raft associated 1)
- ADGRF5 (adhesion G protein-coupled receptor F5)
- TUBGCP2 (tubulin gamma complex component 2)
- MED14 (mediator complex subunit 14)
- CDC42EP2 (CDC42 effector protein 2)
- MED20 (mediator complex subunit 20)
- SSTR5 (somatostatin receptor 5)
- HDLBP (high density lipoprotein binding protein)
- AK1 (adenylate kinase 1)
- TSPAN9 (tetraspanin 9)
- PNMT (phenylethanolamine N-methyltransferase)
- RAP2A (RAP2A, member of RAS oncogene family)
- TRIM25 (tripartite motif containing 25)
